Organism: Drosophila melanogaster
Source: FlyBase phenotype annotations (phenotypic class, or the anatomical structure affected)

Genes whose perturbation gives this phenotype (8):
- bab1 (bric a brac 1): bab1<PR24> PMID:7910551; bab1<PR10> PMID:7910551; bab1<PR11> PMID:7910551; 2 more
- bab2 (bric a brac 2): bab2<E1> PMID:7910551
- corto (corto): corto<420> PMID:9463384
- crm (cramped): crm<swa>
- dac (dachshund): dac<3> PMID:7821215; dac<1> PMID:7821215; dac<ΔPRE2.ΔPRE1> (male) PMID:30008320; 2 more
- Dipr (Distal into proximal): Dipr<1> PMID:6801435
- Polr2A (RNA polymerase II subunit A): Polr2A<7> (male) PMID:3137121
- scd (sex combs distal): scd<1> PMID:9178011

Phenotype: prothoracic tarsal segment 2
Second tarsal segment of the prothoracic leg. Proximally it articulates with the metatarsus, and distally with the third tarsal segment.
Identifier: FBbt:00004671
Synonyms: T1 tarsal segment 2
Parent terms: is a tarsal segment 2; is a prothoracic tarsal segment
